# recombinase activator activity

Organism: Candida albicans SC5314
Source: Gene Ontology annotations
Aspect: molecular function
Evidence codes: IBA biological aspect of ancestor

Binds to and increases the activity of a recombinase.

Genes annotated directly (1):
- CAALFM_C406150CA (uncharacterized protein): enables, IBA

Identifier: GO:0120230
Parent terms: is a enzyme activator activity
